Organism: Homo sapiens
Source: Harmonizome dataset HMDB Metabolites of Enzymes
Set type: metabolite
Association: protein-metabolite associations by manual literature curation
Measurement: association by literature curation

Genes (42):
- ABHD4 (abhydrolase domain containing 4, N-acyl phospholipase B)
- ATP10A (ATPase phospholipid transporting 10A (putative))
- ATP10B (ATPase phospholipid transporting 10B (putative))
- ATP10D (ATPase phospholipid transporting 10D (putative))
- ATP11A (ATPase phospholipid transporting 11A)
- ATP11B (ATPase phospholipid transporting 11B (putative))
- ATP11C (ATPase phospholipid transporting 11C (ATP11C blood group))
- ATP8A1 (ATPase phospholipid transporting 8A1)
- ATP8A2 (ATPase phospholipid transporting 8A2)
- ATP8B1 (ATPase phospholipid transporting 8B1)
- ATP8B2 (ATPase phospholipid transporting 8B2)
- ATP8B3 (ATPase phospholipid transporting 8B3)
- ATP8B4 (ATPase phospholipid transporting 8B4 (putative))
- ATP9A (ATPase phospholipid transporting 9A)
- CEPT1 (choline/ethanolamine phosphotransferase 1)
- NAPEPLD (N-acyl phosphatidylethanolamine phospholipase D)
- PEBP1 (phosphatidylethanolamine binding protein 1)
- PEBP4 (phosphatidylethanolamine binding protein 4)
- PEMT (phosphatidylethanolamine N-methyltransferase)
- PISD (phosphatidylserine decarboxylase)
- PLA2G10 (phospholipase A2 group X)
- PLA2G12B (phospholipase A2 group XIIB)
- PLA2G1B (phospholipase A2 group IB)
- PLA2G2D (phospholipase A2 group IID)
- PLA2G2E (phospholipase A2 group IIE)
- PLA2G2F (phospholipase A2 group IIF)
- PLA2G3 (phospholipase A2 group III)
- PLA2G4A (phospholipase A2 group IVA)
- PLA2G4B (phospholipase A2 group IVB)
- PLA2G5 (phospholipase A2 group V)
- PLA2G6 (phospholipase A2 group VI)
- PLD1 (phospholipase D1)
- PLD2 (phospholipase D2)
- PLD3 (phospholipase D family member 3)
- PLD4 (phospholipase D family member 4)
- PLSCR1 (phospholipid scramblase 1)
- PLSCR2 (phospholipid scramblase 2)
- PLSCR3 (phospholipid scramblase 3)
- PLSCR4 (phospholipid scramblase 4)
- PLSCR5 (phospholipid scramblase family member 5)
- PLTP (phospholipid transfer protein)
- SELENOI (selenoprotein I)

Gene list: PE(22:4(7Z,10Z,13Z,16Z)/20:3(8Z,11Z,14Z))
Link: http://www.hmdb.ca/metabolites/HMDB09608
